# TFEC (transcription factor EC)

Organism: Homo sapiens
Source: ChEA3 tissue library, skin
Content: genes co-expressed with the factor in samples of this tissue

Co-expressed genes (300):
CYBB, CD53, HLA-DMB, CTSS, CD48, DOCK2, NCKAP1L, CD2, IL10RA, GVINP1, ITGB2, ADAMDEC1, ITGAM, TLR8, CD84, HLA-DPA1, IKZF1, SASH3, LAPTM5, HLA-DRA, PTPRC, LCP1, SNX20, PARVG, AOAH,
PIK3CG, HLA-DPB1, DOCK8, TIFAB, ITGAX, CD74, SLCO2B1, FPR3, TLR1, IRF8, MGAT4A, ABCD2, BTK, MPEG1, MS4A6A, PIK3R5, FGR, ARHGAP30, CXCL9, ARHGAP45, PTPRCAP, LILRB4, TOMM20P2, RASSF2, WDFY4,
GIMAP5, ADA2, E2F3P1, CYTH4, PIK3AP1, HCK, CCR5, FGD3, CD86, SIGLEC1, PLEK, CORO1A, CYTIP, BIN2, RP11-686D22.10, C1QB, HLA-DOA, CIITA, TRAF3IP3, CD4, TAGAP, CMKLR1, APOL6, P2RY10, CXCR3,
SLAMF8, JAML, HK3, ITGAL, CD3D, TRAJ28, SLAMF1, TBC1D10C, TRAJ31, AKNA, RNF213, TRAJ14, ARHGAP25, TRAJ17, PLCB2, CD80, BIRC3, HCLS1, BATF, HLA-DRB1, GPRIN3, FGL2, RP11-1094M14.8, IL21R, CD3E,
TRAJ21, ANTXRLP1, FYB1, WIPF1, UBD, IL2RB, CSF1R, GIMAP6, ALOX5, ZNF831, GZMK, CCR1, CD244, NLRC5, NKG7, NAPSB, ADAM28, IL2RG, TRAJ29, TRAJ20, CD163, C1QA, TRAJ9, MARCHF1, ITPR1,
HLA-DQB1, TRAJ13, MS4A4A, TRAJ38, ARHGAP4, TRAJ25, SPOCK2, FCGR2B, TRAJ36, FCRL3, SAMHD1, OR2I1, MYO1G, TRAJ19, NLRC3, TRAJ44, TRAJ37, GIMAP4, IKZF3, DENND2D, RESF1, AC013264.1, FMNL1, ENTPD1, LY75,
CLEC2D, ARHGAP9, CLEC10A, TNFRSF1B, FCGR1A, SIRPG, NCF4, TRAJ34, ITK, TRAJ26, TRAC, ARHGEF6, FLT3, TRAJ12, TRAJ18, TRAJ10, GPR174, CPVL, TRGV4, ADCY7, ANKRD44, PPP1R16B, LDLRAD4, SKAP1, MS4A7,
HAVCR2, TRAJ33, CSF2RB, STAB1, MYO1F, TRAJ27, RASAL3, S1PR4, RASSF4, PTPN22, MRC1, CD52, UBASH3A, C1QC, C2, FGD2, CCR2, LTB, GZMM, TRAJ16, TRAJ39, TRAJ8, LCP2, NCF1B, TRBJ1-5,
PSTPIP1, TRAJ22, C11orf21, TRAJ45, TBX21, CALHM6, APOL3, TRAJ3, TRPM2, HLA-DRB3, HLA-DQA1, TRAJ4, TRAJ32, FUT7, GBP2, LY86, TRGV2, SEMA4D, HLA-F, HLA-E, TRAV13-2, IL4I1, TIGIT, FAM78A, TRAJ2,
SIT1, PDSS1P1, SLA, TRAJ1, GBP5, PTGER4, TRBJ1-6, TRGV1, CCR7, IL16, KLHL6, SPI1, NPL, RCSD1, SYNE3, IL18RAP, TRAJ5, ARHGDIB, VPS13C, PRKCH, FCGR2C, JAK2, TRAJ7, TRBJ1-3, TMC8,
CLEC7A, SAMSN1, CTHRC1P1, FCGR3A, SFMBT2, EOMES, FMNL3, ELMO1, MNDA, PTPN7, SELPLG, NCF1C, ACAP1, MS4A1, MRPS17P5, TRBJ1-4, ATP2A3, TRBC1, TTC24, MMP9, FERMT3, TRAJ40, CTLA4, RASSF5, GZMA,
PRKCB, TRAJ30, TRAJ42, ICOS, RP11-322D14.1, TRAJ24, RIMBP3, PARP8, INPP4A, CXCL10, TNFRSF4, COL6A5, NFAM1, PTPN6, BTLA, CD28, FNBP1, F13A1, TRAJ43, FCGR1CP, ZNF354B, TNFSF8, VSIG4, EVL, RNASET2
